Organism: Homo sapiens
Source: Harmonizome dataset DepMap CRISPR Gene Dependency
Set type: cell line
Association: gene-cell line associations by sensitivity of cell line to gene knockdown
Measurement: relative cell proliferation

Genes (169):
DIS3L2, G2E3, PRRC2B, PIK3R1, PSMD10, PEAK1, PHF3, HYCC1, TUT7, SMCHD1, MIDN, CFAP410, NEK1, ZNF577, TRAF3, XCL1, MSL3, EIF2AK4, HNRNPH3, XAGE2, COPRS, HBS1L, INMT, CPNE4, NME9,
OR5B21, EPG5, WBP1L, B4GALT4, TXNDC9, SLC24A3, KRT33B, HES5, PPME1, FUBP3, LSM1, DRG2, ACOT12, ZNRD2, HERC4, PGAM4, TCHP, FOXL2, DNAJC13, TUBA3E, DNTTIP1, PPP2CB, TNPO2, OR10G3, PCDHGB4,
KLK9, ASNS, MARCHF6, NACC1, PDE4A, PELI2, EIF4ENIF1, KDM3A, MAGEC2, EIF4E2, PELI1, FICD, OR2B2, OR8S1, PPP2R5E, TUBA1A, ZC3HC1, CLMN, RASL10B, VPS4B, RCSD1, SOX11, TRIP13, PHGDH, PPP2R2A,
RETNLB, ATG9A, CDH9, FRMD4A, KLF9, HSBP1, CIP2A, TAS2R46, ANKS1A, NUDT13, CENPP, APOL6, FBXO6, LUC7L2, IP6K1, OR8K1, DSCC1, KLK12, SMAD3, KRABD5, KLHL21, LRRC37B, GLYAT, RBM27, TAAR6,
ORM2, CFAP263, LCMT1, CDRT15L2, OR5K3, MAPRE1, CYTH1, SPATA7, YTHDF2, LRIF1, MAP3K7, USH1G, CAPRIN1, C3orf38, ZNF468, PPP2R5C, KPNA6, CEMIP2, ZYG11B, MSL1, ITGA2B, CNDP2, BRCA1, KRTAP9-9, ARMC5,
MMP24, PLSCR2, OR2B11, KCTD9, AASDHPPT, SULT1C3, CCL11, GSG1L, CBX7, AIMP1, HOXD12, TRAF2, ATP13A1, OR5D18, ZFP36L1, BAG6, UGT2A1, WDFY2, ELAVL1, GBP2, TIPARP, CCDC66, OR7D4, STUB1, FIBCD1,
ATF7, ADRM1, ZNF653, RNF114, KLHL20, IER2, MEN1, LDB1, RAD54L2, TIPRL, CHTF18, FGFR1, NUP58, LCE3E, CACNG1, CATSPERH, ILRUN, ALDH7A1, G6PD

Gene list: DAOY
The Daoy cell line was established in 1985 by P. F Jacobsen of the Royal Perth Hospital in Western Australia. The line was derived from biopsy material taken from a tumor in the posterior fossa of a 4 year old boy. (Experimental Factor Ontology, EFO_0005698)
Link: https://depmap.org/portal/cell_line/ACH-000211
